Organism: Homo sapiens
Source: Enrichr library Elsevier Pathway Collection
Set type: genes taking part in a curated pathway
Resource: http://www.transgene.ru/disease-pathways/

Genes (21):
TLR4, NFKBIA, CTSB, IRAK4, IL33, TIRAP, IRAK1, IL18, MAP3K7, MYD88, IL12B, TXNIP, IKBKG, TRAF6, PYCARD, TLR2, IKBKB, TNF, CASP1, IL1B, NLRP3

Gene list: Conventional Dendritic Cell Role in Diabetes Mellitus Type 1
